# aminocarboxymuconate-semialdehyde decarboxylase activity

Organism: Sus scrofa
Source: Gene Ontology annotations
Aspect: molecular function
Evidence codes: IEA electronic annotation; ISS sequence or structural similarity

Catalysis of the reaction: 2-amino-3-carboxymuconate 6-semialdehyde + H+ = 2-aminomuconate 6-semialdehyde + CO2.

Genes annotated directly (1):
- ACMSD (aminocarboxymuconate semialdehyde decarboxylase): enables, IEA; ISS

Identifier: GO:0001760
Synonyms: ACMSD activity
Parent terms: is a carboxy-lyase activity
